Gene set: GATA2 (part 2 of 2)
Species: Homo sapiens
Database: Harmonizome dataset ChEA Transcription Factor Targets
Description: GATA binding protein 2. This gene encodes a member of the GATA family of zinc-finger transcription factors that are named for the consensus nucleotide sequence they bind in the promoter regions of target genes. The encoded protein plays an essential role in regulating transcription of genes involved in the development and proliferation of hematopoietic and endocrine cell lineages. Alternative splicing results in multiple transcript variants.[provided by RefSeq, Mar 2009] (NCBI Entrez Gene Database, 2624)
Link: http://www.ncbi.nlm.nih.gov/gene/2624
Set type: transcription factor
Association: target gene-transcription factor associations from low-throughput or high-throughput transcription factor functional studies
Measurement: association by data aggregation

Genes, continued:
TENM1, ESPNP, STK10, ZCCHC2, SLC25A30, KLHL6, EFCAB14, HRH2, ALDH4A1, SAXO6, GFRA1, ITGA7, IQSEC2, SCAF11, ICA1, CLDN4, CASZ1, PSKH2, BCOR, ABAT, SNORA16A, HAO1, PPIF, MBLAC1, KDM6B,
NRGN, UCA1, BTBD9, RFTN1, LTC4S, KCNE3, EPB41, PRR18, TMEM143, THSD4, TNS1, PPCDC, RRAGC, UBE2O, C4orf46, B3GALT5, COG4, ZNF521, TCF3, FZR1, MSRB3, CAPN10, RNF166, MAFK, PDC,
FGF23, MRGPRX2, MACF1, CRYGC, SNAI3, ZNF488, CYP11A1, ARL11, KCNS2, EEF1A1, EHBP1, NT5C2, C3orf62, PRKCQ, SMTNL2, MIR1-1HG, EML1, KLF9, TIMCCP1, EPB42, DNASE1, SHLD1, MIR196B, SHOX, RASGRP2,
SIK3, ANO1, ANKH, TAF8, ZNF622, CTNNBL1, G3BP2, HOXB2, ARAP1, HS3ST4, ABLIM3, CABP7, GATA5, ENTPD3, MOBP, CTDSP1, CBFA2T3, TMC1, DNAJC28, MYL10, ITGAL, BCAR3, ZG16B, RBL2, TGFB2,
PHF2, UGGT1, MFSD1, DPY19L3, ARL8B, LRRN2, ADAM18, NID1, LRRC7, YPEL2, CCNQP1, TMEM273, SETD4, LRRC74A, CCRL2, GABPB2, FADD, L1CAM, MIIP, TRIM38, ZNF592, HDC, SFRP5, IDS, TNFRSF11A,
PRPF6, ALAD, PKM, LINC03040, HAUS5, GCNT4, CASK, DYDC2, XAB2, SPG21, TSPOAP1, EEA1, AXIN1, ADPRHL1, OR6K2, RHOC, FAM32A, SYNJ2, ZC3H18-DT, RASSF3, KAT7, UIMC1, LZTFL1, ZNF709, MIR219A2,
CCT6B, ABHD6, KPNA6, GIMAP6, GPR171, FLT1, TMEM63B, SLC1A4, KIF2A, SORBS2, PLEKHA5, LRGUK, CCR7, DRC8, APC, MYO3B, FOXK2, TSPO2, KLRK1, KSR1, MAF, RNF152, ZNF273, HDHD3, GPRIN2,
TVP23C, ZNF428, TOX, PSD4, LMOD3, GRPEL1, PIP4K2A, DUS3L, RNASE1, MAGI3, RBM18, APOL6, VPS37A, UGT1A5, ELL2, NEUROD2, FBXO6, GPX1, CMTM8, TJP2, FUNDC2, MOSPD1, FOXS1, RBM43, CNTNAP1,
PRKRIP1, JMY, TNFSF18, NMUR1, TBC1D7, LOC441178, ASB1, E2F1, LRATD2, PDCL3, CALML5, CD2, ADARB1, ZBED5, MTRR, PSAP, FLI1, MAS1, SMARCA5, P2RX1, HSPG2, MAPRE2, ZDHHC2, ZDHHC7, RIPOR3,
CCDC125, CDK12, MDM4, TET3, FKBP1A, OASL, RPL29, PMP22, SPAG4, DAPK2, DDHD2, POLE, RPS24, SUV39H1, JCAD, QSOX2, ATP7B, ZFYVE28, TARS3, TRIM25, PRSS33, LOC730668, WNK2, HAPLN2, CD300LF,
PLEKHA7, ZBTB38, TP53TG3, RCSD1, DLC1, LSM11, SYTL1, BTNL9, H2BC5, PGLYRP4, S100A4, VPS11, DHCR24, ATP13A1, ELOVL1, AUH, AMOTL1, GDPD5, CENPU, ABCC1, C4orf50, EDN2, IL40, MMD, HPCAL1,
DRC11, MAPK8, SPRED2, NXF3, PIGV, DGKA, EPS8L3, HRH3, SNX6, ITGAV, CDK18, ABHD17B, PCDHB15, CFAP210, KPNA1, PRMT2, TEAD1, ABCA4, TYW2, EPB41L1, CLK4, H1-0, PEX7, GTPBP4, EIF3J,
IMMT, IDE, ZNF875, ALDH2, GC, GDF2, F2RL2, CEP126, ZBTB17, LOXL4, PICALM, DGCR6, RABGEF1, STAT3, NEAT1, VCF1, DNAJB12, RAB1A, TAF5L, LRRC8B, PTAFR, SH2D6, SCRIB, ORAI3, CARS1,
PLA2G15, GAS6, CD82, FURIN, SDCBP, CTDSPL, EPHB4, OR4C46, PLPP7, ABCG1, ENKUR, TAFA3, SERGEF, CNOT6L, SLC25A5P7, CYP27B1, XRCC2, IL33R, AMFR, SMC5, PSMB7, STARD7, GSTA4, COLQ, BIRC2,
AQP10, BSN, TRIM26, HAPLN3, LMX1A, TGM4, MPZL3, GPRIN1, HR, ID1, FBXO36, LOC729603, EIF4H, RASGRP1, PCSK5, PACSIN2, HLA-DOA, S1PR2, EIF4ENIF1, PRICKLE3, AUNIP, TTK, ZNF692, DDR1, IL1R1,
ZNF843, BNIP5, MSH4, WDR20, GCHFR, TBX19, TNIK, RNF139, TP53BP2, OSBPL6, CA1, AARS2, IL1B, NUDT5, RUBCNL, SCGB1A1, ZCCHC3, CD83, MIMS2, NCAM1, ACY1, E2F2, SLC50A1, ZNF229, CRK,
PLPPR4, CNR1, CDKN2B, ARRB1, STIM1, SCNN1D, PGAP3, HGFAC, PCBP3, FANK1, H2AC15, DENND3, THUMPD1, ERBB2, PSTK, WDTC1, SEMA4F, SMIM5, BMERB1, NEK7, ANPEP, SLC9A2, EIF2AK4, NFIC, OTUD3,
LRIG2, S100A7P3, CPSF4L, CBS, GLO1, IL4, PCK2, NFYA, URB2, ODF2, CA14, ARAP3, OR1K1, FZD2, ARHGAP20, PTPRC, RALB, MYH13, PRR14L, PAX2, SIAE, TXK, MCRS1, PIGP, MAD1L1,
ACVR1, TRIM67, VPS54, RPL10A, CACNA1G, NMT2, PPARGC1B, CXCL12, UBR4, VWCE, ESPN, TRAM2, IER2, CDK3, MICALL2, WWP1, ANOS1, STC1, MBLAC2, CMYA5, SLC30A7, BEST3, ADNP, WWOX, MDH1,
CLPB, RNF138, ZNF823, ZNF74, ANGPT2, CLDN23, ZNF670, ZNF792, USP4, KLK10, GNL1, CXCL2, ADGRE1, TRAPPC2B, EHF, TGM3, MAN2B2, BOP1, GLB1, PFN1, DERA, IBA57, CXCL5, ZMIZ1, B3GNT2,
PTPRF, ENDOD1, KRT10, ATP1A2, FECH, ADD3, RCAN1, HSF5, SREBF2, EVC2, IGFBP1, NOTCH4, HAAO, SLC35C1, NFYB, PDE9A, TSLIG3A, ACTL7B, NR2C1, CROCCP3, PEG10, KIAA1217, RALGAPB, SLC29A4, IGSF10,
SLC14A1, COX7A2L, SCN11A, DOCK2, TES, RASA1, KIDINS220, DDC, RUVBL1, EWSAT1, MTMR2, CDCA4, VPS13A, SH3BP4, CFAP418, UFSP1, SNRPC, KMT2A, SPPL2A, PMEPA1, C6orf89, CBX3, B3GALT6, SACK1A, ITGB5,
PALLD, OR4E2, CEP68, H4C5, SH3BP5, SPAG9, ANKRD33B, PPP1CB, SNORA17A, PSMC4, ABRAXAS1, TMED10, ATP1B3, HTRA2, ZMYND8, ARHGAP22, GNB1L, FLVCR1, RPE, PLIN5, AGPAT3, STAB1, ERICH6, AIRN, RD3,
DLL1, LAX1, SLX4, ADGRG1, BYSL, FUOM, SIGLEC7, GNAZ, IL18R1, BRF2, TMCO2, SNTG2, MMP24, USP9X, PF4, ETFDH, ALAS1, MIR142, ALKBH7, PAF1, PRKAR1A, EEF1AKMT2, NMNAT2, CARD14, INPP4A,
RPUSD4, CHST6, MYO9B, FAM168A, FZD4, CAMKV, PPIE, EVL, CACNB2, ZNF526, MLXIPL, CYP4F2, EPC1, EZR, LOC100294362, FNBP1L, SV2C, ATP9A, MBOAT7, MBNL1, GPATCH2L, CHST12, ARHGEF11, TSPY4, RFC1,
COPS5, HEXIM2, MYCNOS, ELOVL5, FAM219A, ZHX2, PTPN6, CDC14A, DOT1L, DTNBP1, PPARD, KDM4B, MUC6, ORM1, SPARC, UBALD1, STX1A, CYP3A43, RAB33A, MYB, HBA2, PUS7, UCN2, PCID2, KMT5A,
PCSK9, ABCA10, GTF2B, MEGF9, UBL4B, UBTD2, NXPE3, SEC11A, TMEM161A, MPHOSPH9, ATP2A2, NOBOX, SCMH1, HSP90AA1, ZBTB46, GDF15, PNPLA5, EEF2K, BCL9, CHRM4, SLC25A1, ZXDC, SLC18B1, PNPLA8, ZNF184,
KATNIP, IL34, GPAT3, OGFRL1, SERPINB12, R3HCC1L, GAR1, GSN, LOC100288778, ZNRF1, CAVIN2, PAX6, TINAG, ZNF445, CMIP, CCSER2, BTBD17, DSE, NUDT3, RNF217, ART3, RALBP1, CHST2, REC8, KMO,
ALDH1A1, HDGFL2, GP6, HMGCR, FRY, KRT18P13, CHCHD5, MTSS1, BBX, PPP1R9B, FLNC, IL12A, DNAJB2, TNFRSF1A, ZNF347, DHX9, UBXN10, PAN3, ZNF385B, MRPL18, CLEC16A, KIF21B, PLG, ETV3, TEX261,
CRHR1, NFIB, MRPL32, ATG4C, CLEC4D, MIR128-2, WIPF3, CRTAM, KAT5, MGAT5, GTF2IRD1, VLDLR, MIR146A, BMAL2, NAAA, FANCC, WDR13, CUL2, ADAMTS14, SKIL, PRRG3, CCDC174, PDCD4, DLG5, SUMF2,
USP53, ZNF354A, PPP4R1L, CERS2, CILP, HSPA13, SLC26A9, CORO2B, SH3BGRL2, PLXNB3, EGLN3, PARL, SNX27, ATP2B4, CPQ, POLR3E, PEX10, FGF6, RAB11FIP3, RTL10, MIR128-1, RFT1, IQSEC1, LINC00334, GPT2,
ST3GAL2, SERPIND1, DUSP7, ADAMTSL5, ASAH1, GTF2H4, DCHS2, SDF2L1, KLHL24, ARRDC5, DHH, ELAPOR1, TNFSF10, OR2C1, KRT19, REM2, PCDH7, ANXA3, GP9, NCF4, NPY4R, STARD10, KCTD17, ANKRD1, UBOX5,
PIAS4, HSD17B12, TRIM7, ABO, SEZ6L, TAL1, TBCD, NHS, KDM8, SLC40A1, JUN, HTR3C, MTHFR, ATP5IF1, SPIDR, BFSP1, NME6, TMOD2, SFMBT2, GARIN1B, NPC2, SLC10A5, TBXT, PRPSAP1, PHACTR2,
PINX1, KIF12, NMNAT3, TBP, FAM120B, CDC27, STARD8, SLC44A4, CLRN1-AS1, ZSCAN31, TAB3, COG6, UCP3, H3-3B, KCNQ4, DDX19A, KCND2, GABBR2, TMEM240, PROCR, ACOX2, SPDEF, CUBN, TIAM2, LOC441666,
ARID4B, AGXT, CDH4, GNAI1, LRRC8A, ETV6, FUT4, SMIM19, STARD6, RAB21, HBS1L, CYTOR, CMTR1, LIMD2, ALKBH2, SNAI2, PMPCB, CCT6A2P, RAB27B, SBF1, C1QTNF9, GNA15, CASP9, RAC2, GAB1,
PTP4A2, CFB, ARRDC2, NR3C1, RAB20, P2RY2, FEN1, FNIP2, TREML1, ERVFRD-1, SERPINB6, TMEM184A, LYPD6, GBX1, SNX30, UNC5A, COL9A1, PLIN4, MSI2, FGD4, TUBB7P, YLPM1, ZNF737, GPHN, RNF216,
SAPCD1, CLVS1, HNMT, SLC8A1, DEFB1, SAMSN1, NUDCD3, MAN2A2, KIAA0232, TNF, LRRC8D, CIC, TBC1D9B, SYNC, C10orf90, KRT3, HELT, RETREG3, MOGAT1, TKFC, ALDOA, LINC02912, SEC23IP, ZNF669, LIMA1,
TGM1, RAB7B, OR10V1, ANKRD61, TRIB2, SLC18A2, GFOD1, LINC02902, REXO1, MEP1A, AKAP5, FRMD4B, MYOM1, TUBA1C, ADGRL1, YPEL3, BEGAIN, MAGEF1, CALR3, PTGER3, FKBP15, SAMM50, XKR5, RIC3, APIP,
TAF11, ZNF213, NF2, FGD2, DLK1, WDR36, RBM38, ASAP2, DDX18, IGF2BP3, GAPVD1, MAP1B, PPP2CB, CCT8, HDDC2, PAK6, FN1, SAP130, MYL9, FGF3, GATA4, DYNC2I1, ABCE1, ZNF182, FES,
TEC, DCAF6, TBC1D4, FBXO28, TLN1, SLC4A1, BKGD, LINC00523, SPRY1, RHAG, SMIM11, YPEL4, HOXD8, IL1R2, EML4, TSPAN5, SLC25A4, FFAR3, SPN, DDX23, ITPR2, MBP, MARCHF3, MAP3K3, CEP95,
TRIB1, NDUFB7, SUSD1, ITPR3, TBC1D24, ADAM19, BLM, GOLGA4, EEIG1, RELN, ARID1A, STOX2, CRACDL, AQP9, INSIG1, EEF1G, SOCS1, RXRA, NR2F2, GABRG3, RTN4, ZNF474, CRYBG1, PCK1, TNRC6A,
DIAPH3, COL4A5, STUM, ZNF668, CHEK1, GMFG, IRF9, CREB3L2, MNT, MAPK10, SWT1, NELFA, ATP6V0A1, SCAMP1, TSPAN4, CEP290, FAM110A, TRAP1, GSE1, OSBPL5, LRRC27, EAF1, TRIM58, PLCG1, SMCO1,
NOVA2, GPR108, SKIC2, MRPL35, PITPNC1, EPHA2, PI4KA, SPTBN1, FFAR2, ZNF655, ERICH1, HSPA5, LOC646626, INO80, RANBP3L, SNTB2, MBOAT1, GPLD1, ST3GAL6, RP9, FOXN2, ARHGAP18, H4C8, HK2, SGMS1,
CALML3, ASTN2, SAMTOR, MIR570, DCTN4, SPTSSA, LRIF1, NFKBIL1, CD109, PIK3C2A, HLF, H2BC9, TSPAN8, AP3B1, RANBP9, KDM1A, CD164, DLD, DUSP5P1, ACSBG2, TRERF1, ATM, VAPA, SELENOP, MAVS,
MYO1A, IER5, LY6G6F, LBX2, SPOCD1, FOSL2, ADGRD2, TSPAN2, SLC35F3, CAP1, IFT70A, CRYZL1, TOGARAM2, GPR45, GARIN4, ZNF718, MUM1, FTH1, TFR2, AIP, WDR33, ATP5MC3, STH, TARBP1, HLX,
EED, CSMD1, LPGAT1, FBXL17, MAP4, CYP51A1, NT5C3A, ACSF3, AHDC1, STT3B, TSPAN1, PTGS1, SLC12A7, YWHAH, ASCC2, VAMP4, RLBP1, TMEM151B, IPO11, DTL, WDR46, COL26A1, DEPDC1B, IER5L, CYTL1,
EFHD2, HES1, PDCD6IP, LIPC, NRXN2, SCAMP5, RNF220, ZNF518B, XPC, LRMDA, RTCA, TMEM217, DLL4, STIMATE, SPMIP3, MEX3B, GJA3, MTVR2, CNOT11, AGER, IFITM5, CRISPLD2, C3AR1, TFCP2L1, MECP2,
PPP1R14D, SLFN5, CDT1, RARRES1, WDR74, LINC02915, PNOC, ARB2BP, KMT5C, WDR1, ZNF295-AS1, THSD1, SMC6, EXOSC9, RDH10, TNFSF15, TNPO1, CWC27, LEP, DAAM1, TOP1MT, TSEN34, SPRY4, SH3RF1, TCP10L,
DNAJC11, ESYT1, PDE8A, TMEM174, MIR101-2, STKLD1, TMSB4X, PTPN12, HINT1, GRIP1, DST, TMEM237, EEF1A1P11, ARHGAP40, CRB3, EXOSC7, PIP4K2C, TXNL4A, SPTAN1, KCNQ1DN, UBALD2, RHOBTB1, HSF1, CRYGN, BTBD10,
SPATC1L, PRKAB1, PHETA2, RABL6, SNAP47, TSPAN14, ACTBL2, RFK, SUZ12P1, ADAMTS4, AMZ2, MAEL, NGFR, PRNT, SDR9C7, NOTCH2NLA, UTRN, COL25A1, UBASH3B, GALNT17, CMTM3, ANTXR2, ANKFY1, FCMR, GABARAPL1,
SYNPO2L, MRPL53, MYORG, TEX14, MAP4K4, UCK2, STMND1, ETHE1, PITX1, TNFSF14, NOCT, DSCAML1, DSTYK, TLE3, FRG2, IRF2BP2, PCMT1, UTP15, PML, POFUT3, CDC42EP1, ERRFI1, GFRA3, PDP2, MITF,
STAT6, CCPG1, CDC37, PHKB, ALDH1L1, PDGFB, ST8SIA6, SLC27A3, LHPP, PRG2, PPOX, CALR, TBC1D30, TUBA4A, RHOBTB3, WDR88, NEDD4, HMX3, CDKN1A, NTNG2, PRKAA1, NEURL3, SLC2A6, DOCK8, PARD6B,
IL18RAP, DHRS1, MRM1, AFF3, LSM4, ATP2A3, RARA, PRCC, HM13, RNF213, SEPHS2, CPOX, HES2, BPTF, CYB561, DMXL2, BTBD16, DNM3OS, ACOD1, LOC284837, ABLIM1, ASIC1, EIF2AK3, SPTA1, ACVR1B,
TTLL7, BLVRB, MAP2K2, C5orf46, DGUOK, LASP1, CDCP2, NQO2, PTCH1, ADGRA1, NPBWR1, SHANK3, GAREM2, P3H3, FNDC5, PLLP, OR51T1, SLC29A1, SGCB, TSG101, NPHP4, NR1I3, CSTPP1, SSH3, ELF4,
RAP1GAP, PLVAP, ATP6V1F, DIO2, ZNF451, APTX, SPTBN2, RNF180, CDC42BPA, APBA2, GALNT6, ITPRIPL1, ZNF552, GPR132, C2CD4A, ZFAT, OPA1, GPR37L1, MAST4, PTDSS2, CLCA1, ITGA2, EFCC1, EDEM3, UNC119,
CCDC9, COXFA4, ZNF414, HAP1, SERPINB2, IFFO1, POLA1, PPP1R3A, DNAI2, CDC23, DOK2, PLA2G5, KIF14, FOCAD, MAT2A, ATXN7, POU2F1, C1orf210, MC2R, FADS2, ZBTB34, PFKFB4, NBPF10, CRBN, ABCA9,
RNF125, SMG9, ARHGEF19, OR4D11, PSD2, PLCXD1, GNA12, DOCK6, CLCN3, CXCR2, ZSCAN26, RBM19, AKAP10, PLPBP, SLC1A5, LMBR1, C1GALT1, SCG3, SREK1IP1, KDM2B, ROPN1L, EPGN, SLC3A2, ZNF133, IL10RA,
CERKL, NBPF1, GAD2, CD274, UQCC4, HSP90AB2P, GORAB, MESD, LOC219688, TRAPPC2L, AKAP13, URI1, GHRL, CREG1, KIAA0319L, TMCC1, TPST2, MFNG, TMEM229B, EFCAB8, CIPC, TOX2, DLGAP1, GINS3, RASGEF1B,
CORO2A, IL12B, DHX33, PCDH8, NUDT7, MVB12B, COPZ1, PDE4DIP, ACTB, DYRK3, AGAP3, TTLL1, ADAMTSL2, SLC25A24, MGC20647, FILIP1, NAXD, CAMK1, TMEM179, JAG2, DCPS, RCL1, PGBD2, DSP, BCR,
ADAMTSL1, MYLIP, LOC100132240, SRXN1, NDST1, NKD2, RFX2, CBX2, SFXN3, KIF6, ARHGDIB, MFAP3L, CATSPERD, RAB32, UBE2MP1, LBR, IL6R, CLDN5, SLC2A12, TRIM63, RBPMS, TMEM175, VPS53, WNK4, RAPGEF2,
VOPP1, PXDC1, ERG, DDAH1, SPMIP8, OGT, AFF4, FCER2, SPESP1, ZPBP2, PCED1B, LONRF2, PLA2G6, UBXN2A, FLJ39095, AAGAB, ZSWIM5, TBK1, MN1, EFNB2, SCN1B, RREB1, TPPP, IPO5, IQCE,
CALM1, GGT1, ALKBH1, NFE2, CXADR, KIF5A, TMPRSS13, RRP7A, PARVB, NOMO1, TEX9, CD34, GALM, ENTPD4, ZFPM1, SUFU, EDEM2, SH3BGRL3, PTPN14, XRCC6, TAP2, LHFPL4, TASOR2, GATA2, EPS8,
SPINT2, FABP6, PLCH2, UBE2D2, BMS1, MAN1C1, BLCAP, ZNF623, DNAJA3, PRKAG3, LARP1B, PCYT2, SLMAP, NME7, RFX1, TRPS1, ACCSL, ENOX2, GOT2, IRF2BPL, ALG5, SLC2A14, ADSS1, CCM2, TSNAX-DISC1,
SNAR-B2, MYO5B, DLX4, RTN4RL1, PEX16, CIT, RUMY1, SPP1, KATNAL2, HPN, CCL17, ABLIM2, BMP8A, CREG2, NAPEPLD, SND1, BCL2L11, MXI1, CEACAM18, CADM3, GRIK1, ZNF76, TAC1, SLC17A7, CD180,
LYZL1, CIBAR1, MIDEAS, LOC399898, TREM1, NUP210, PNRC1, GALNT5, STBD1, LPIN1, GRHL2, KLF2, MCCC2, FAM20B, GAB2, OLIG3, HS1BP3, SOX7, EFNA5, ATP10A, PRKCB, RPP25, ATL2, LYZL4, CCNF,
STX3, HPS1, RIC1, LAMP1, TIPE1, BAHCC1, DMTN, NEK8, RETN, ZNF77, CA8, NHSL1, FOXC2, GPR42, SYNJ2BP, POLD4, CILK1, WDR38, PIK3AP1, INPP1, DCTN1, NOSTRIN, TRIP13, QPCT, TSHZ1,
COG1, TMEM183A, RPL6, LYRM9, CGRRF1, KLHDC8A, CD4, PTGIR, AGPAT2, CCDC26, LIPA, PCGF1, DUSP12, OXA1L, RAB11A, RBM28, DOCK9, CELA1, AOPEP, LARP1, PPFIA3, FKBP3, MAN1B1, HNRNPA1P10, CHAC1,
DUSP1, MYT1, IL10, C10orf55, PCDH1, SBK2, MFSD12, MAP2K6, NEU1, MPO, DIPK2B, MORC3, SHANK2, PGP, TFEB, CD46, NPEPPS, NAA16, FBLN2, SOAT2, IL13, MST1P2, FBXO43, TMEM119, KRT2,
THRB, RCOR1, NPW, AFAP1L2, CEP350, SEMA6A, RNASET2, CTSS, SERP2, GNB1, SND1-IT1, IQCF3, SYNRG, OPN1LW, LIMK2, RHBDL2, H2BC8, RYR1, NCKAP1, SNX2, UROS, MRPL14, FAM76B, CCDC12, SOST,
LY75, MREG, MAPRE3, DMAC2, ENG, POC1A, ZBTB20, SCLY, ATG4D, SLC6A19, SOCS5, ATF7IP2, TAS2R5, GNAQ, IKZF1, VASH1, MYEOV, DNALI1, CCDC27, MUC2, PLTP, HSPA1A, ZNF546, HCST, JUNB,
MOCS1, RSPH1, CLDN14, EVI5, NEK1, TBC1D2, CDC42EP4, CDC42SE2, ENPP5, CEBPB, MEPE, PIK3R1, LRBA, RSAD2, EFHC2, CERCAM, PLSCR4, FNBP1, CAND2, TLR9, BEND7, FGD3, SORCS2, MGLL, FOXN1,
BCDIN3D, DAGLB, KRCC1, CLDN10, DPF3, ITGA9, NOS1, FSD2, CCL26, SYNPO, UOX, GOLIM4, CNNM2, BNC1, CERS6, SMIM15, DDX47, STAT4, ELF3, SLC39A8, TBX21, RNF144B, YIF1B, RIPOR1, SOX21,
RUNX1T1, POU3F1, OIT3, GAS2L1, SGSH, MRPL27, TNFSF8, TRAK1, IFNAR2, CTBP2, NIPAL2, RNF145, TBC1D13, DMAC1, AGO2, VIPR2, DYRK1A, KLF1, TMEM107, SLCO2B1, CSPP1, SYT10, SLC37A1, SSR3, OSBPL3,
SGCA, MELTF, ACOT7, CMBL, IRF6, STARD13, ABCA7, RABAC1, OAZ2, FGFR3, SPATA46, TSKU, DDX39B, COL5A1, SLC25A42, KIF26A, ARL6IP1, LYN, MAPK1, KIF19, KLHL3, STAT5A, GZMM, IPO7, EXPH5,
MED10, PLA2G1B, PXYLP1, UBASH3A, CHST11, SCFD2, SRP72, LAT, DUSP10, CR1L, IL18BP, CDK5RAP1, GGA3, EPAS1, CRB1, TAS2R41, FAM204A, SWI5, GATA1, RAP1B, PDSS1, NUDT4, TAAR1, KLHDC7A, IRF8,
SEMA4D, HYCC1, CCDC93, BIN3, UTP3, UBXN4, PSPH, PLIN3, PABPC1, LOC728730, PRDM8, TNIP3, MGAT3, SNRPD3, IGF1R, FABP4, AKAP3, ART1, TTC7A, TGFBR3, TMCO1, RTL3, TIMM10, SLC30A1, ELAPOR2,
CFAP263, ACOT9, RICTOR, MMP8, CHID1, CCT8L2, LOC146481, FRYL, ZFP36, SH3GLB2, MOCOS, NCK1, SELPLG, CALCOCO1, ITGBL1, TAOK3, ITGA5, CYB5D1, KLF3, LGR5, CLIP3, RAB42, CCDC88B, HDAC7, UCHL5,
COA5, MLYCD, CYB5A, ZNF321P, LIMCH1, SH2D4B, NCDN, ITLN2, CELF5, HS3ST3A1, PDXDC1, VPS50, EPB41L4A, JUP, SH2B3, HCG9, OAZ3, SPINK4, RPS27, SHE, GYPC, SLAMF6, BCL10, VAV3, FRAS1,
SKAP1, FADS1, RAPGEF3, BARHL2, PRDM11, EIF2S2, DSN1, TMEM114, MROH8, SURF4, IZUMO4, PPP4R1, MTOR, RGS20, FAHD1, DENND2C, NIPAL3, PAK2, PCBD2, PDE10A, NTRK1, TBL1X, SNX5, PLA2G12B, NUP43,
TCP11L2, GRK6, LOC286068, TMPRSS7, CCDC91, ST6GAL1, CRADD, SP7, TXNRD2, IMPA2, TESPA1, ZC3H14, LOC100128239, PLEKHO2, FAM181B, TBL1XR1, BRI3, HK1, IP6K3, PLCD1, TPM1, PDE8B, SYDE2, KLHL18, UNC5CL,
IGSF3, ARK2N, SRCIN1, BRME1, PM20D1, RRH, CLU, SLC17A5, SLC43A3, JARID2, TSNAX, DNAJB6, CCDC136, GLP1R, BLOC1S4, CDHR4, SPEN, DRC7, NEBL, ZYX, BNIP3L, PRMT2IP, SRSF5, BRD3, LTA,
LMO2, CYP4F22, EPHX2, GNPAT, NUDT16L1, ST7, CDKL1, WSB1, CYRIB, NSMCE2, HHEX, GALNT12, MAP3K2, CHMP4C, STK40, ADGRE4P, ARHGEF18, DUSP8, TUBB1, HILPDA, ATP5MG, KRT80, KLC2, CYP4X1, MARCHF8,
ANKRD30BP2, ZNF696, NFKBIB, ADAMTS3, SLC9B1, RPL9P2, TTC9B, EI24, UQCR10, TMEM106B, MIR922, ANKRD27, LEF1, TMED4, CNOT4, ELMO1, ZNF292, MIR935, ONECUT3, LOC220729, PTK2B, ODF1, RINL, ADAMTS9, RPLP0P10,
ITPR1, IFT20, POLR2E, MIXL1, ITSN2, LINC01600, BZW2, SNPH, ATF6, PAK4, DRAXIN, ANKMY1, TMEM131L, SLC45A1, TRAK2, CSF2RBP1, RUNX3, EXOC7, STK17B, PPM1A, ST8SIA1, LINC01565, MARK4, MSANTD1, DRD4,
BCL2L1, ADAM23, DEFB128, ZNF683, TLE6, MIR146B, CNOT7, FYN, BICD1, THNSL1, NOS3, CRISP3, GIN1, CD28, LOC100130938, TMEM116, TMEM255A, SNORA38B, PKDCC, CD81, SRRM1, HLA-DMA, LCMT2, SOX5, CYTH1,
ANAPC16, ABCG2, HNRNPLL, CHRNA9, TRIM24, MED13L, DUSP5, UNC13A, SCRN2, SLC6A18, FKBP5, ZNF703, AK7, RAD51AP2, MANBAL, PTH2, PRDX3, SORCS1, SPMIP2, ERMN, CCL25, GFPT1, COLEC11, LPXN, FHL3,
HTT, CHD1L, DAB2IP, ATP11B, MAMLD1, TSPAN32, CNKSR1, IL36B, RAB11FIP1, PPP2R3B, SHROOM3, ILRUN, AQP1, PITRM1, NSMCE1, CD44, GATA6, CXCL8, RPS6KA1, MYH10, PUS7L, MYOM2, TMEM253
